# ESX1 (ESX homeobox 1)

Organism: Homo sapiens
Source: ChEA3 tissue library, prostate
Content: genes co-expressed with the factor in samples of this tissue

Co-expressed genes (300):
ACTL8, C6orf15, TMPRSS5, C7orf33, DAZ1, TNFSF8, ACTG1P22, H1-9P, MSRB1P1, DMRTB1, SAP25, CLPSL2, RSPO4, HOXA4, PDCL2, SMTNL2, ISM2, OLFM3, MYCN, SOX2, DAZ2, RBM38, MFNG, NUS1P2, OLIG2,
NMU, NRTN, RP11-529A4.12, MIR9-1HG, PSD2, AGRP, PLA2G4A, PIK3R5, DAZ4, CTD-2545M3.6, NOXO1, HMX2, INSM1, TSPAN12, TLX1, POU2F3, CENPV, COL2A1, ASCL2, RP11-83M16.4, HOXA2, RCOR2, OR13A1, RP11-358N4.3, OLIG1,
GCK, USP41P, PLEKHJ1, POU2AF2, HMX3, APOBEC1, LZTS1, LIN28B, HOXC11, COL9A3, SPIB, ATP2A3, TTYH1, SERPINF2, ARHGEF19, RP11-345F18.1, RP11-364B14.3, DGKI, RP11-330H6.5, CORO2B, GAS7, SULT4A1, IGLV7-35, OR7E83P, RGS21,
REC8, HSPA2, FADS2B, UBTFL1, OR5G3, PRSS21, SYNGR3, RASD2, HEPACAM2, DOC2GP, DGKZ, KCNB2, TRIM53AP, ARHGAP4, AVPR2, CSK, IGHV5-78, UNC93B1, ATP4A, TAMALIN, LOC102724560, CORO1A, HOXA3, CPSF4L, BMX,
OGDHL, DPYSL5, AC018641.7, TUBB2B, FAM86GP, SNAI1, TAS1R3, AC006539.2, HPDL, GFI1B, PLD6, IL17RB, GPC2, ZBTB12, HOXC5, IMP4, MT3, RP1-172B20.6, KIF26A, RP11-315O8.1, TRIM49, SH2D6, MATK, ABCB9, RP9P,
HCK, MORC1, VWDE, ADA, BAX, HAUS1P3, RPP25, NFE2, RP11-583F2.6, PNMA6A, TAS2R2, RP11-313C15.2, TMEM108, HOXC10, MTMR2, RGS13, ALLC, RP5-1187M17.10, ANKRD13B, MYBPC2, TNFRSF25, EPOP, PRR15, BRAT1, RP11-540B6.2,
DYNC1I1, YWHABP1, AP000349.1, AP000349.2, ST3GAL4, VWCE, LSM7, CLN6, NCF4, LIMD2, INTS6L, LANCL3, LRFN4, DOK5, DEF6, SVOPL, LGALS14, HLA-DPB2, PNMA3, RRP9, SYK, TOMM40, SLC5A6, CYP3A7, AVIL,
TRIM43CP, DUSP23, ISYNA1, EXOSC5, CTA-268H5.9, RP11-331N16.1, RP3-432I18.1, HOXC4, PUS1, CYP4F33P, NEPNP, RELL2, TCAM1P, IRAG2, IGSF9, PRKAR1B, PRR22, HES6, RPL34P17, C1QTNF4, PLAAT5, MYB, RP5-875O13.7, VPS37B, CENPUP2,
RP11-834C11.12, PIF1, RBFA, RPS11P7, RP11-746P2.3, IGF2BP1, DLL3, DNMT3L, NES, RP1-52D1.1, GAPDHP73, PRSS58, XK, NSUN5P2, SOSTDC1, DPRXP2, CPSF4, RP11-109N23.6, PLPP2, NFATC1, FAM47DP, GALNT14, SNRPF, RP11-540B6.3, VOPP1,
LZTS2, RP11-299H22.3, PCBP4, ADAM1A, CEMP1, IFNL4, ITPA, ZBED10P, PNMA6B, ANO2, CORO7, EGLN3, HMGN3, DNAI1, NUDT1, LRWD1, CTU2, ARMC6, RP11-178C3.8, FABP5, LARGE2, GATM, TCF15, HAUS7, VMA22,
PINX1, LRRC56, TOP1MT, CHCHD2P9, CEL, TKTL1, GTF3C5, RP11-42D20.1, JAG2, SNRPA, ENO3, ADAMTS18, ZNF775, PROX1, DPH2, TGIF2, FES, FBL, EVPLL, CNP, RTL9, PAFAH1B3, RPIA, ZFP42, QTRT1,
CRIP1P4, VIL1, CBFA2T3, ALOX5, AKR1B1, SARS2, FASTKD4, MMP11, DDX39A, HERC2P10, RP9, GAR1, RP11-326I11.1, ZFTA, TTC41P, SYN3, RGS14, RP11-398J16.1, CLDN25, MRPS17, RANGRF, RP11-333A23.1, SEM1, TRPM5, AC012671.2
